Organism: Mus musculus
Source: Rat Genome Database disease ontology annotations
Evidence codes: IMP mutant phenotype; ISO sequence orthology

Genes annotated directly (5):
- Npas2 (neuronal PAS domain protein 2): ISO from CTD PMID:31284022
- Ahr (aryl-hydrocarbon receptor): ISO from CTD PMID:23291558
- Ncoa2 (nuclear receptor coactivator 2): IMP PMID:27432117
- Sgo1 (shugoshin 1): ISO from CTD PMID:25282101
- Pparg (peroxisome proliferator activated receptor gamma): ISO from CTD PMID:22899986

Further genes annotated to more specific terms (19):
Aanat, Bhlhe40, Cc2d1a, Cry1, Csnk1d, Gldc, Jakmip1, Kdm5c, Kmt2d, Map2k2, Nfil3, Per2, Per3, Rai1, Rorc, Sms, Timeless, Tmem127, Zeb2

Disease: Chronobiology Disorders
Disruptions of the rhythmic cycle of bodily functions or activities.
Identifier: DOID:9004980
Synonyms: Biological Clock Disturbance; Chronobiology Disorder; Circadian Dysregulation; Circadian Rhythm Disorder; Psychogenic Inversion of Circadian Rhythm
Parent terms: is a nervous system disease
Child terms with annotated genes: advanced sleep phase syndrome (9); Smith-Magenis syndrome (10)
